Organism: Saccharomyces cerevisiae S288C
Source: Gene Ontology annotations
Aspect: molecular function
Evidence codes: IBA biological aspect of ancestor; IDA direct assay; IEA electronic annotation; IMP mutant phenotype

Genes annotated directly (11):
- DBR1 (RNA lariat debranching enzyme): enables, IDA PMID:35459748
- THI4 (thiamine thiazole synthase): enables, IBA; IEA
- ISA2 (Isa2p): enables, IDA PMID:21987576; IBA
- THI5 (4-amino-5-hydroxymethyl-2-methylpyrimidine phosphate synthase): enables, IDA PMID:23048037
- ISU1 (iron-binding protein ISU1): enables, IDA PMID:31532427; IEA
- NBP35 (Fe-S cluster-binding ATPase): enables, IMP PMID:15728363
- KTI11 (Kti11p): enables, IDA PMID:18021800; IDA (part of protein histidyl modification to diphthamide; occurs in cytosol) PMID:34154323; IBA
- GRX6 (glutathione-disulfide reductase GRX6): enables, IDA PMID:18503006
- RLI1 (Fe-S cluster-binding ribosome biosynthesis protein): enables, IDA PMID:15660134; IBA
- OLE1 (stearoyl-CoA 9-desaturase): enables, IBA
- ISA1 (Fe-binding Fe/S cluster assembly protein ISA1): enables, IDA PMID:21987576

Genes annotated directly: enables, IEA (12):
- ADI1 (acireductone dioxygenase (Ni2+-requiring))
- BNA1 (3-hydroxyanthranilate 3,4-dioxygenase)
- DIT2 (putative cytochrome P450)
- ERG11 (sterol 14-demethylase)
- ERG25 (methylsterol monooxygenase)
- ERG3 (C-5 sterol desaturase)
- ERG5 (C-22 sterol desaturase)
- GLT1 (glutamate synthase (NADH))
- ISU2 (putative iron-binding protein ISU2)
- NFU1 (Nfu1p)
- SUR2 (sphingosine hydroxylase)
- TPA1 (oxidative DNA demethylase)

Further genes annotated to more specific terms (4):
- JJJ3 (Jjj3p)
- RNR2 (ribonucleotide-diphosphate reductase subunit RNR2)
- TRR1 (thioredoxin-disulfide reductase TRR1)
- YFH1 (ferroxidase)

GO term: iron ion binding
Binding to an iron (Fe) ion.
Identifier: GO:0005506
Synonyms: iron binding
Parent terms: is a transition metal ion binding
Child terms with annotated genes: ferrous iron binding (10); ferric iron binding (1)
